# lncRNA 00312

Organism: Homo sapiens
Source: LncTarD

Positively regulated targets (1):
- ASS1 (argininosuccinate synthase 1): Renal cell carcinoma, ceRNA(miR-34a-5p), cell proliferation(-);cell invasion(-);apoptosis process(+); PMID 32308805

Negatively regulated targets (1):
- miR-34a-5p: Renal cell carcinoma, cell proliferation(-);cell invasion(-);apoptosis process(+); PMID 32308805
